# nuclear migration along microtubule

Organism: Aspergillus nidulans FGSC A4
Source: Gene Ontology annotations
Aspect: biological process
Evidence codes: IBA biological aspect of ancestor; IEA electronic annotation; IMP mutant phenotype

The directed movement of the nucleus along microtubules within the cell, mediated by motor proteins.

Genes annotated directly (9):
- ANIA_01953 (actin-related protein ArpA): involved in, IBA | acts upstream of or within, IMP PMID:10467007
- ANIA_02101 (protein migA): involved in, IBA
- ANIA_03589 (dynactin subunit 2): involved in, IBA
- ANIA_04664 (protein nudN): acts upstream of or within, IMP PMID:19837669
- benA: acts upstream of or within, IMP PMID:3903435; IMP PMID:6986988
- eb1 (microtubule-binding protein BIM1): involved in, IEA
- nudC (protein nudC): acts upstream of or within, IMP PMID:2199460
- nudG (dynein light chain nudG): involved in, IMP PMID:12519184; IMP PMID:9832552; IEA
- nudI (protein nudI): acts upstream of or within, IMP PMID:11972777

Further genes annotated to more specific terms (2):
ANIA_06323 klpA

Identifier: GO:0030473
Synonyms: microtubule cytoskeleton-dependent nuclear positioning; microtubule cytoskeleton-dependent nucleus positioning; microtubule-dependent nuclear positioning; microtubule-dependent nucleus positioning; microtubule-mediated nuclear migration; nuclear migration, microtubule-mediated
Parent terms: is a nuclear migration; is a organelle transport along microtubule
Child terms with annotated genes: nuclear migration involved in conjugation with cellular fusion (2); nuclear migration during mitotic telophase (1)
